Organism: Canis lupus familiaris
Source: Gene Ontology annotations
Aspect: molecular function
Evidence codes: IEA electronic annotation

Genes annotated directly (1):
- HAT1: enables, IEA

GO term: histone methacryltransferase activity
Catalysis of the reaction: 2-methylpropenoyl-CoA + L-lysyl-[protein] = N6-methacrylyl-L-lysyl-[protein] + CoA + H+. Methacryl-CoA is a synonym of 2-methylpropenoyl-CoA.
Identifier: GO:0140218
Synonyms: histone 2-methylpropenoyl transferase activity
Parent terms: is a histone modifying activity
